# vitamin K metabolic process

Organism: Sus scrofa
Source: Gene Ontology annotations
Aspect: biological process
Evidence codes: IBA biological aspect of ancestor; IEA electronic annotation; ISS sequence or structural similarity

The chemical reactions and pathways involving any of the forms of vitamin K, quinone-derived vitamins which are involved in the synthesis of blood-clotting factors in mammals. Vitamin K substances share a methylated naphthoquinone ring structure and vary in the aliphatic side chains attached to the molecule.

Genes annotated directly (6):
- VKORC1 (vitamin K epoxide reductase complex subunit 1): involved in, IEA; IBA
- GGCX (gamma-glutamyl carboxylase): involved in, IBA; IEA
- NQO1 (NAD(P)H quinone dehydrogenase 1): involved in, IEA
- CBR1 (carbonyl reductase 1): involved in, ISS
- AIFM2 (AIF family member 2): involved in, IEA
- VKORC1L1 (vitamin K epoxide reductase complex subunit 1 like 1): involved in, IEA

Further genes annotated to more specific terms (1):
UBIAD1

Identifier: GO:0042373
Synonyms: vitamin K metabolism
Parent terms: is a ketone metabolic process
Child terms with annotated genes: vitamin K biosynthetic process (1)
